Melanotropes, Pituitary
Mus musculus, singleCellBase

Papers: Pioneer and nonpioneer factor cooperation drives lineage specific chromatin opening | Control of the Anterior Pituitary Cell Lineage Regulator POU1F1 by the Stem Cell Determinant Musashi
Tissue: Pituitary

Markers, PMID 31444346 (2):
- Pax7 (paired box 7)
- Pomc (pro-opiomelanocortin-alpha)

Markers, PMID 33373440 (1):
Pomc
